Organism: Homo sapiens
Source: miEAA, NPInter mature

microRNAs (7):
- hsa-miR-15b-5p
- hsa-miR-16-1-3p
- hsa-miR-195-3p
- hsa-miR-424-5p
- hsa-miR-497-3p
- hsa-miR-503-3p
- hsa-miR-551a

microRNA set: NECAB3
